# spermatogenic failure 29

Organism: Homo sapiens
Source: Alliance of Genome Resources disease annotations
Evidence codes: IAGP association of genotype and phenotype

A spermatogenic failure characterized by nonobstructive azoospermia or oligozoospermia, immotile sperm, and sperm acrosome and head-neck junction abnormalities that has material basis in homozygous or compound geterozygous mutation in the SPINK2 gene on chromosome 4q12.

Associated genes (1):
- SPINK2 (serine peptidase inhibitor Kazal type 2): implicated, IAGP

Identifier: DOID:0111930
Synonyms: SPGF29
Parent terms: is a autosomal recessive disease; is a spermatogenic failure
